Organism: Drosophila melanogaster
Source: FlyEnrichr library GO Biological Process 2018
Set type: genes annotated to a Gene Ontology biological process

Genes (9):
CG16903, Cks30A, Cks85A, CycC, CycH, CycK, CycT, CycY, koko

Gene list: positive regulation of cyclin-dependent protein kinase activity (GO:1904031)
